mir921
Homo sapiens, Harmonizome dataset GeneRIF Biological Term Annotations

microRNA 921. microRNAs (miRNAs) are short (20-24 nt) non-coding RNAs that are involved in post-transcriptional regulation of gene expression in multicellular organisms by affecting both the stability and translation of mRNAs. miRNAs are transcribed by RNA polymerase II as part of capped and polyadenylated primary transcripts (pri-miRNAs) that can be either protein-coding or non-coding. The primary transcript is cleaved by the Drosha ribonuclease III enzyme to produce an approximately 70-nt stem-loop precursor miRNA (pre-miRNA), which is further cleaved by the cytoplasmic Dicer ribonuclease to generate the mature miRNA and antisense miRNA star (miRNA*) products. The mature miRNA is incorporated into a RNA-induced silencing complex (RISC), which recognizes target mRNAs through imperfect base pairing with the miRNA and most commonly results in translational inhibition or destabilization of the target mRNA. The RefSeq represents the predicted microRNA stem-loop. [provided by RefSeq, Sep 2009] (NCBI Entrez Gene Database, 100126349)

Set type: biological term
Association: gene-biological term associations from literature-supported statements describing functions of genes
Measurement: association by literature curation

Genes (3):
RAB27B, MIR23B, RAB27A
